urea binding
Arabidopsis thaliana, Gene Ontology annotations

Binding to urea, a water-soluble carboxamide with the structure H2N-CO-NH2.

Identifier: GO:0033219
Parent terms: is a small molecule binding
Aspect: molecular function
Evidence codes: IDA direct assay

Genes annotated directly (1):
- DUR3 (urea-proton symporter DEGRADATION OF UREA 3 (DUR3)): enables, IDA PMID:39972035
